# RBPJ (recombination signal binding protein for immunoglobulin kappa J region)

Organism: Homo sapiens
Source: ChEA3 tissue library, adipose
Content: genes co-expressed with the factor in samples of this tissue

Co-expressed genes (300):
INSIG2, DTWD1, MTATP8P2, ANKS4B, ZNG1C, MIGA1, SEC22C, ZNF763, GRIA4, CFAP97, DZIP1L, ZIK1, SCML4, AC013474.4, RUFY3, OSTF1, SEPTIN10, EZH2, MARCHF7, SLC25A21, ADH1C, FGD3, SRGAP2D, GTF2IP7, PPP1R16B,
ZNF16, SPRED1, TMEM185A, DNAJC14, CIPC, ERBB3, RNASE10, TLCD4, VWA5B1, SNX7, PLEKHA1, TRPM6, RGN, AFG2B, MAP1LC3B2, AFG3L1P, CAMK2G, VSIG4, TRIM68, ANKRD33, FAM131A, MPLKIP, C11orf71, CTTNBP2, RP11-541M12.3,
PPIG, THOC2, PTGES3P5, LLPH, LTC4S, RP11-77H9.1, TMX1, DDX52, RP11-408P14.1, ITGAM, IL23A, BAIAP3, RABEP1, H3C7, ITGB3, SEC22A, CXCL16, NTSR1, CEP192, TBXA2R, IQCN, CCDC162P, GOLT1B, RFX8, RCN1P2,
AGL, PPP3CB, ZNF383, GINM1, MESD, BACE2, TMEM64, SREK1, PDP1, KCTD12, INO80B, RGL3, AKT3, ALK, RASA2, MRAP2, LRCH3, RAPGEF2, MTCO2P12, CTD-2375G15.1, SLC7A14, H1-1, LRRN3, SYPL1, ZMYM2,
TRIM33, ETNK1, ADAP2, ITPR3, TSLIG3C, H3C3, DRG2, COQ10A, UBE3B, DCLK1, RGS17, H3C2, INA, ARIH1, H3C12, MMP25, APPL1, RASSF8, RP11-100E13.3, RP11-253M7.3, H1-5, RIN2, COG3, SEMA6C, PPP4R1L,
RP11-420B22.2, ATAD5, RBMS1, SP9, RNF103, SLC5A3, GNAQ, C5orf24, RP11-432B6.1, MATR3, CORO1A, H2AC16, FCHO2, FER, SMC4, MAN1A1, RP1-305G21.1, ZNF761, SLC35A3, DENND10, RSPRY1, ZNF469, FBXL3, MALT1, CTDSPL2,
H4C4, H4C6, SLK, TMEM123, ZNF423, EPM2AIP1, BROX, RICTOR, PRRX1, MRPL35P1, PHC3, ARHGAP12, RP11-381E24.4, H2AC8, PHIP, NPC1, BACC1, DGKQ, CEP57, FMR1, H2BC14, G2E3, IL13RA2, SELENOP, PRKAR1A,
RP11-44N12.4, STX3, CEP170, RP11-17G11.1, BNIP2, GVINP2, TBC1D23, TMEM65, OTULINL, TNFSF13B, KRR1, PAN3, RBBP4, C1GALT1, ICA1L, STEAP2, TMEM179B, SREK1IP1, SLCO2B1, VWA8, C3orf62, KPNA4, PTBP2, H3C11, CTBP2P8,
RPEP1, PUM2, CEP162, SP3, MIS18BP1, ARL5A, H2AC4, USP12, BOLA3, ANAPC4, H2AC12, CTSO, CNOT7, NOVA1, H2AC17, CYBRD1, H2AC14, TAS2R20, SLC25A18, NRIP3, LRRC40, H2BC13, PPP1CB, ZBTB41, HECA,
ZDHHC21, IQGAP3, LCMT2, CCDC170, RP1-34B20.21, ARHGAP6, ACP7, RBL1, AKIRIN1, NCKAP1, SLITRK4, TRIM38, MINDY2, ZBTB44, MARCHF1, IPMK, ZNF84, GIMAP4, PI4K2B, RAP2B, ZGRF1, RP11-756P10.1, ASB14, SLC43A3, H2AC11,
HAUS3, UBL3, ADGRG7, ANGEL2, H4C3, PPIL4, LRRCC1, NTNG1, PRKG2, CPNE8, PDS5A, UFL1, RFC3, RPS5P2, BRCA2, MTHFD2P1, H3C13, ARHGEF10L, IFT88, RNF138, MS4A2, RP11-95P9.1, H2BC10, SLFN11, CNIH3,
SEL1L, TGFBR3, CEP135, CTD-2194F4.2, SOCS6, PTP4A2, DSTNP1, PELI2, TMEM106B, IREB2, AP1S2, RYK, DENND1B, ENPP1, CCDC14, HDAC9, DR1, MALSU1, H4C2, OSBPL8, H2AC13, HYCC2, DCUN1D4, PAQR3, SMCHD1
